Organism: Xenopus tropicalis
Source: Gene Ontology annotations
Aspect: molecular function
Evidence codes: IBA biological aspect of ancestor; IEA electronic annotation

Genes annotated directly (1):
- azin1 (antizyme inhibitor 1): enables, IEA; IBA

GO term: ornithine decarboxylase activator activity
Binds to and increases ornithine decarboxylase activity.
Identifier: GO:0042978
Parent terms: is a enzyme activator activity; is a ornithine decarboxylase regulator activity
